cryoglobulinemic vasculitis
Rattus norvegicus, Rat Genome Database disease ontology annotations

A complication of cryoglobulinemia that includes a large spectrum of symptoms, ranging in severity from mild sporadic purpura to damage and inflammation of the blood vessels throughout the body (vasculitis).

Identifier: DOID:9004092
Synonyms: cryoglobulinemia vasculitis
Parent terms: is a cryoglobulinemia; is a vasculitis
Evidence codes: ISO sequence orthology

Genes annotated directly (2):
- Aicda (activation-induced cytidine deaminase): ISO PMID:26219420
- Tslp (thymic stromal lymphopoietin): ISO PMID:25889007
